Organism: Homo sapiens
Source: Harmonizome dataset Pathway Commons Protein-Protein Interactions
Set type: interacting protein
Association: protein-protein associations from low-throughput or high-throughput protein-protein interaction data
Measurement: association by data aggregation

Genes (12):
TINF2, SGCD, NR3C1, ADORA1, PIAS2, DRD1, GRB2, ADORA2B, ADORA2A, UBC, DPP4, TERF2IP

Set: ADA
adenosine deaminase. This gene encodes an enzyme that catalyzes the hydrolysis of adenosine to inosine. Various mutations have been described for this gene and have been linked to human diseases. Deficiency in this enzyme causes a form of severe combined immunodeficiency disease (SCID), in which there is dysfunction of both B and T lymphocytes with impaired cellular immunity and decreased production of immunoglobulins, whereas elevated levels of this enzyme have been associated with congenital hemolytic anemia. [provided by RefSeq, Jul 2008] (NCBI Entrez Gene Database, 100)
Link: http://www.ncbi.nlm.nih.gov/gene/100
